GO term: mitochondrion-endoplasmic reticulum membrane tether activity
Species: Arabidopsis thaliana
Database: Gene Ontology annotations
Description: The binding activity of a molecule that brings together a mitochondrial outer membrane and an ER membrane either via membrane lipid binding or by interacting with a mitochondrial outer membrane protein, to establish or maintain the localization of the mitochondrion.
Identifier: GO:0140474
Synonyms: endoplasmic reticulum-mitochondrion membrane adaptor activity; endoplasmic reticulum-mitochondrion membrane tether activity; ER-mitochondrion membrane adaptor activity; ER-mitochondrion membrane tether activity; mitochondrion-endoplasmic reticulum membrane adaptor activity; mitochondrion-ER membrane adaptor activity
Parent terms: is a endoplasmic reticulum-organelle membrane tether activity
Aspect: molecular function
Evidence codes: IPI physical interaction

Genes annotated directly (1):
- AT1G05270 (TraB family protein): enables, IPI with VAP27-1 PMID:36163196
